Disease: bile duct adenocarcinoma
Species: Rattus norvegicus
Database: Rat Genome Database disease ontology annotations
Description: A bile duct carcinoma that derives from epithelial cells of glandular origin.
Identifier: DOID:4896
Parent terms: is a adenocarcinoma; is a bile duct carcinoma
Child terms with annotated genes: extrahepatic bile duct adenocarcinoma (4); cholangiocarcinoma (2344)
Further genes annotated only to more specific terms: 2343
Evidence codes: ISO sequence orthology

Genes annotated directly (1):
- Slc7a5 (solute carrier family 7 member 5): disease progression, ISO PMID:24131658
